Organism: Homo sapiens
Source: Harmonizome dataset HMDB Metabolites of Enzymes
Set type: metabolite
Association: protein-metabolite associations by manual literature curation
Measurement: association by literature curation

Genes (39):
SCIN PTDSS2 TRIP10 DGKB ATRX CAVIN2 CAVIN3 CXCL16 DGKG MFGE8 PRKCA SMPD4 PISD PLA2G10 SERINC1 PLSCR5 CPNE1 JMJD6 SCARB1 DGKA ATP8A1 MOGAT2 INPPL1 SERINC5 PTDSS1
PLSCR2 DGKD PLSCR1 PLA1A CPNE6 PLCD3 SMPD3 PLSCR3 PLSCR4 ANXA9 SERINC4 FNBP1 PIK3C2A FNBP1L

Gene list: PS(20:3(8Z,11Z,14Z)/20:4(5Z,8Z,11Z,14Z))
Link: http://www.hmdb.ca/metabolites/HMDB12427
